inferior frontal gyrus, opercular part, left
Homo sapiens, Harmonizome dataset Allen Brain Atlas Adult Human Brain Tissue Gene Expression Profiles

Set type: tissue
Association: gene-tissue associations by differential expression of gene across tissues
Measurement: gene expression by microarray

High expression (191):
SATB2-AS1, BCL7B, PRAP1, DENND3, MYSM1, ATG5, FAM24A, SKIDA1, CALHM2, PRKY, DCK, ASGR2, EIF4A1P4, SPDEF, WDR46, DRC4, OR2L8, CMAHP, UBR3, PLA2G4A, HHIPL2, INTS3, GSDME, OAZ1, PRDM15,
MCOLN1, GALNT11, ACSM3, ATP5F1E, ASPM, DEFA3, SENP2, MEDAG, NORAD, NDEL1, UBE2QL1, GOLGA1, VRK1, CTAGE9, MAPKAPK5, PEX11B, CCDC25, LYRM7, PPIAL4G, AHSG, AKAP8, RNF32, VDAC1, SLCO2A1, OR5T2,
GABARAPL3, CZIB, PSMG1, EXOC7, MPRIP, FN3KRP, CCN1, TERF2, MUCL1, ARL4D, PITRM1, ACTG1, VPS13D, VCL, RETREG2, TPST2, CLDN22, DDX28, HEMK1, C2orf69, CCNYL1, MCCC1, SENP3, FEZ2, SNAP47,
FBXO16, IAH1, CNN1, USP6, ATG101, UBE2M, EMC1, COMMD10, LOC389895, TNFRSF14, CSRNP1, ATG13, XPO6, ODC1, PIP4K2C, CHAF1A, RS1, CKAP5, COG8, GSTT2, APH1A, MAGEC3, PRMT5, OR2T5, RFPL3,
CDC123, OR2L3, COMMD9, DPAGT1, LAMA2, FLAD1, COPS7A, ADCK2, PPP1R21, HAUS7, RBM15B, JADE2, PKIG, SPAG7, TEX29, DPH2, PTH2R, BAIAP2L2, TMEM186, CLDN20, PDLIM1, LOC728327, RNF121, LOC644006, NUBPL,
ELP3, BLOC1S4, DPM1, LYRM4, CCL3, DPP8, TM7SF3, MLF2, LOC387820, MPI, BCAS3, C5orf34, SAMD4B, IL6, GMPPB, SLC25A26, ST3GAL3, TULP4, HINT1, ANKRD34A, MYO5BP2, IGFBP2, OAT, TRIM49, RPF2,
GABARAPL1, KANSL3, MARCHF5, LDHA, ETF1, FAM234B, DNAJC2, GPI, ZSWIM7, MYOZ2, FGF22, SNUPN, UBE2K, CLBA1, DCAF6, EIF1AD, ATG4B, AMN1, CALM1, KLHDC3, PEBP1, DOK5, FBXO40, NME2, CHTF8,
MYOM2, USP7, DNAJA2, TIMM10, LRATD1, TDO2, NECAB1, ADCY6, TOLLIP, NEMP1, FBXW2, CEBPA-DT, NLRP3, YIPF3, LOC729680, SUMO1P1

Low expression (563):
H2BC7 NANP MAP2K7 CWC15 INTS1 ZNF570 TPTEP1 VCF1 CEBPG UCMA HDHD5-AS1 H2BC6 EIF5A ZFP3 LOC392264 STEEP1 H1-2 RTL1 ZNF746 GPRIN3 H2BC15 H2AC16 LOC100129917 KLHL11 IL12RB1
POM121C H2AC11 ARID3A NTN3 GTF2IP1 ZNF805 CBL IGFBPL1 BRIX1 GEMIN5 H2AC13 OR52N4 NAPSA FRS2 TGIF2 INTS12 CIMAP1B ZNF841 TRIM61 ZNF621 WWOX BLTP3A GAL3ST4 TCEAL8 H2BC13
TSKS ARID1B ACAD10 LOC727803 LRRC30 SNAI2 AUTS2 FXR1 IMPDH2 ATXN1L IRF2BPL TAF1L AMBN SUGT1P1 GPR35 PBDC1 H2BC3 TGFA CSMD2 PERM1 MGC72080 ZCCHC3 EFNA2 F2RL1 C19orf44
STARD7-AS1 KHSRP CSNK1A1P1 ZNF703 ACE2 GH2 ZNF808 ARMH3 H2BC17 MS4A6E LOC644422 LARP4 CBX1 ADIG ACIN1 SNAI3 MMP24 RNPS1P1 RHOD SIAH1 SDC1 TAP2 LOC729887 TIGD4 ABCG1
DKFZP434A062 GTF2I HAPSTR1 GFRA4 CXCR3 GPR52 ZFP62 H2BC26 YBX1 PRF1 ESF1 ORMDL3 OR10Q1 NIPBL GIGYF2 PLA2G12A TAS2R19 C5orf46 HMGB1 TNFRSF13C ST13P1 WDR20 ZNF275 UTP23 FGFR4
SLC25A47 ARPIN ZNF81 KRTAP3-1 CERS5 NKX6-3 ACTL9 SCRN1 IFT52 RNF139 KBTBD13 REXO4 MYBPH ZNF157 ZNF843 MAPT-AS1 H2AC15 HMGN3 OR6W1P MFN1 DNAJC3 MOB1A RDH16 ZNF660 ZNF468
ZNRF2 TBCEL EOLA2-DT SPATA31E1 PDIA3 ATF7IP LGALS4 NAIP ZNF75A RBBP9 LONRF3 SH2B2 GPR75 PAPOLA ZNF699 LINC00921 URI1 STIMATE PRKAA1 RPN2 LTB4R2 SUPT20H PPY ZNF572 IL17RA
THAP1 FTSJ3 LILRA3 SCYL2 IFT20 TP73 POLR1A MTRR WFS1 GSC2 ZSCAN23 BRD10 H2BC11 TCN1 ELOB SPATS1 DNAJB13 INS KCND1 ZCCHC10 H3C10 PSME1 LEMD2 NEBL CSNK1D
RNF180 H2AC17 ZNF800 FBXW8 MTG1 LINC00615 NF1 SP3 ZNF662 METTL2A PNN CNOT1 AFF3 PCDHGA2 CELF6 LOC728024 KMT2C ZNHIT2 TERT LIM2 METTL18 PARP10 C2orf66 PLXNA3 LRRC4B
XIRP2 LRP1 ANO9 CBLC ZBTB10 SNX18 CFAP126 LINC02908 OOEP DLL4 RPL23AP53 PCDHB1 LAMC2 NDUFV3 H2AC12 RNF19B LCE1F IL26 POFUT1 YIPF7 GABPB1 SP4 OS9 EYA3 DCTN4
CEBPZ ZNF704 HIPK3 DUX4L3 FAM201B GPATCH2L TTC14 PIK3C3 GIP OXT SPOUT1 SORD ZNF195 TBC1D17 CEPT1 CRIPT ACKR2 EFNA4 RAB8A STAT5B SEMA4G NFXL1 SYNRG FAM25C C1QBP
ZNF45 ZNF765 OGDH C16orf54 OXLD1 RPL13P5 BCL2L13 ZNF181 SLC6A5 IKZF5 TAF3 PLD6 PRICKLE3 LINC00663 H2AC20 KRTAP8-1 CPSF7 PLSCR5 RCC1 VAMP5 RBL1 RPRD2 OCLM ETV3 TAF1
CA12 BRF1 PYGO1 SLC13A2 PRSS53 PRR35 CTF1 PLEKHA8P1 HID1 ABCD3 KRTAP19-7 ZNF844 HMGB1P1 HNRNPU SIGLEC17P SUZ12 MIA ACTRT1 LINC01565 ZNF286A TSPYL3 SBK1 GRID2 TCEAL9 CLDND2
ZNF701 HSBP1L1 NDUFS4 CYP26C1 TSTD3P OR2A12 SLFNL1 SDE2 PGBDF KRT4 CDK2 ZDHHC8 HAS1 HTATSF1 PEX6 S100A14 CCNT1 IRX5 PEX10 LINC01249 KCNRG SLC26A5 SF3B4 C20orf204 NR1I3
CILP2 NGF FSCN3 H3C4 LOC441455 CT55 UNKL RPP38-DT LINC00923 SNX19 ZNF558 GUSBP11 LOC199882 MUSK GPR176 DTX2 NOL8 PSMG2 NLRP4 GDPD4 DAB1 FOXD3 TAS2R1 FBH1 ARSB
ZNF37A PHF7 LINC00304 RBAKDN IPO8 PLCD1 SLC52A2 HNRNPL SMA4 PCDHGB4 TSPAN10 SCNN1B HBBP1 KRT34 FLJ33534 RNF216P1 SPMIP9 TANK ARGLU1 ZBTB12 NSL1 SNRNP35 LINC01126 IKZF4 LINC00997
B3GALT5-AS1 ZNF565 NUCB1 LOC401176 LYZL1 POLR2A HSPA5 PAK2 LARP7 ZNF491 H2BC9 KMT2A ZNF569 H2AC25 FAM131C LRRC37B UPF2 SENP1 MYL11 H2AC6 HMGXB3 FCF1 POU4F1 CCDC166 OR2A2
USP10 PCNP NOP9 SGPP1 CDKAL1 POLR2J CSF2RB LOC100130100 TRIOBP H1-4 H3C15 ELK4 CISH FGFBP1 BTN2A3P NRK MAX RIBC1 ERC1 NCCRP1 RPL13A TLK2 SERPINE1 MXD3 LMX1A
ZNF33A ZNF462 YTHDF3 ERN2 LINC02913 PCDHGB2 MTNAP1 TRIM21 GALP PTBP1 TMEM72 CD274 HSD3B7 LYPD2 PICSAR ZNF599 LOC284912 CD99P1 LIX1L GATA3 NPB PLVAP MMGT1 TRIM65 ABCC1
SNX12 PCNX3 PMS2P3 IREB2 CLCNKB SLC6A15 BCL6 THADA BST1 FICD STMND1 LHX9 SKP2 FKBP6 HPD LPIN1 RLIM SHPK ADAMTSL4-AS1 TRIT1 NOTUM OR2C1 ZNF816 H2AC4 DCD
ZNF485 SPTSSA LOC401913 KLK12 LOC439933 OR1K1 H2BC5 SIX5 ZNF69 DCANP1 CNPY1 LOC284009 NANOGP1 RBM6 INSYN2A ZBTB42 RAB30 TMA7 SMARCE1 LUC7L TERF2IP C20orf144 PTPN20 GDF7 ESR1
H2AB2 IRF1 SDC2 TMCC1 CBX5 CBLN3 ZNF41 NOP14 WDR5 NLRC3 ZNF182 MIP PIK3R5 EVA1B FUBP3 AMIGO3 TMCO2 H4C6 CYP7A1 C20orf141 MIR646HG MISP RBMY1A3P LRRC72 ACTRT2
GLI2 LOC100132306 PDE3A ZNF763 ITPRID1 CDYL2 PCDHGB1 LCN6 EML4 HOXA3 TOPORS TXNDC15 CIMAP2
